Set: Phosphorus
Species: Homo sapiens
Database: Harmonizome dataset CTD Gene-Chemical Interactions
Link: http://ctdbase.org/detail.go?type=chem&acc=D010758
Set type: chemical
Association: gene-chemical associations by manual literature curation
Measurement: association by literature curation

Genes (17):
- CASR (calcium sensing receptor)
- COL18A1 (collagen type XVIII alpha 1 chain)
- FGF23 (fibroblast growth factor 23)
- HEXA (hexosaminidase subunit alpha)
- KL (klotho)
- NCOR1 (nuclear receptor corepressor 1)
- PHEX (phosphate regulating endopeptidase X-linked)
- PPARG (peroxisome proliferator activated receptor gamma)
- PTH (parathyroid hormone)
- RELA (RELA proto-oncogene, NF-kB subunit)
- SERPINE1 (serpin family E member 1)
- SLC13A4 (solute carrier family 13 member 4)
- THBD (thrombomodulin)
- THBS1 (thrombospondin 1)
- TNFRSF11B (TNF receptor superfamily member 11b)
- UROD (uroporphyrinogen decarboxylase)
- VDR (vitamin D receptor)
